Organism: Methylotuvimicrobium buryatense 5GB1
Source: iModulonDB, dataset modulome
Method: independent component analysis of an RNA expression compendium
Expression variance explained: 0.44%

Member genes:
- EQU24_RS00625
- EQU24_RS00640
- EQU24_RS02055: TonB-dependent receptor [Inorganic ion transport and metabolism]
- EQU24_RS18840
- EQU24_RS18855

iModulon: 7 iModulon
Category: Uncharacterized
